Organism: Caenorhabditis elegans
Source: WormBase development annotations

Genes expressed at this stage: WBPaper00040986 (56):
ttx-3 dhhc-10 saeg-2 pal-1 lin-26 fkh-4 moe-3 ceh-16 rad-54.L2 zip-8 die-1 elt-6 myrf-2 C25D7.10 ges-1 nhr-49 alr-1 pgp-3 egl-5 ceh-6 nhr-23 mab-5 mnm-2 attf-4 pha-4
eor-1 R144.3 madf-10 F21D5.9 lin-39 dsl-1 glp-1 C50F7.5 egl-27 nfyb-1 tps-2 sup-37 ceh-43 lsy-27 rbm-26 cnd-1 cdc-5L ceh-21 swsn-7 sdz-28 cep-1 nhr-171 nhr-69 nhr-68 tbx-8
elt-1 nhr-25 ama-1 gadr-1 unc-130 ceh-41

Life stage: 501 min post first-cleavage Ce
The time period encompassing the 501st minute post first cleavage at 20 Centigrade with respect to Sulston's lineage tree.
Identifier: WBls:0000612
Parent terms: is a occurrent; is a C. elegans life stage occurring during 2-fold embryo; part of 2-fold embryo Ce
